# RORC (RAR related orphan receptor C)

Organism: Homo sapiens
Source: ChEA3 tissue library, endocrine glands
Content: genes co-expressed with the factor in samples of this tissue

Co-expressed genes (300):
ANXA9, IFT140, AIF1L, BMP7, ASAH1, HIRA, ST6GALNAC2, FGFR2, NT5C2, CPQ, GOLGA8N, SLC20A2, ZSCAN18, FHDC1, MATN2, RECQL5, PTPN21, TG, PPFIBP2, ID4, PRR15L, LRIG1, ESRP2, APMAP, PATZ1,
SDC2, CELSR2, NEBL, COL23A1, PBX4, MMP15, CABIN1, SETD3, DCAF8, TSHR, PRDM16, VSIG2, CSGALNACT1, PLEKHH1, WDR72, UBXN10, SH3BGRL2, ALDH1A1, CTNND1, RIOX2, MYH14, CRY2, MAGI1, RP11-529A4.4, SYTL3,
MYO5C, KIT, PAX8, FAAH, EPCAM, C16orf89, SORT1, CNDP2, GRHL2, SLC26A4, RUSF1, AC009237.17, AC009238.7, DLG3, RRBP1, HSD17B3, MINDY1, TMEM125, TRIB1, MUC15, ERLIN2, BCAM, CPE, USP54, DTNB,
EPB41L4B, CUX1, BNIP3P18, HHEX, RCBTB2, PPP1R14C, TOM1L2, MARF1, CDC50B, F11R, SCNN1G, ECHDC2, ZMYND11, NEK11, ARVCF, PFKFB2, TDRD5, ERBB2, USP20, C2CD5, GALNT18, IYD, WSCD2, FMOD, LRRC75B,
C1orf210, TPD52, NTRK2, CIRBP, ABHD12, CERS4, CLCNKB, BCL2, ENTREP1, ZFP62, ARHGEF16, PRUNE1, AKT2, SNTA1, KLHL14, KRT18P13, LIMK2, OLFML2A, CD81, ARHGEF5, FSCN2, ENPP5, SLC38A10, CLDN3, IPCEF1,
RBPMS, ZMAT1, ESRP1, CMTM4, RFTN1, LRIG3, PDIK1L, SLC4A4, SULT1C2, GOLGA8J, CRABP1, SNED1, AFAP1L2, SORD, C11orf52, SPINT2, CCNI, MTERF4, SOD3, GGT7, PRDM11, DRC11, TAPBPL, FOXE1, LINGO4,
HSD17B4, WDR86, ESAM, GNA14, TRAK1, TSPOAP1, RALGPS1, IFT172, PAN2, UBTF, SEMA4A, LUC7L2, CCDC187, ALKAL1, PKMP3, PPP1R21, CNKSR1, CIMAP3, SLC6A13, SLC25A42, PRAG1, ZBED2, EPHB6, ARHGAP6, PDIA3,
PLXNB1, GLCCI1, TRMT9B, ADD3, LBH, GPX3, PRKCQ, RNF144B, IER2, ZNF204P, PARP8, RTN3, LPCAT2, RHPN1, REEP5, SCUBE3, PLPP3, GLUL, MYLIP, ZBTB4, ZNF740, TDRP, MTCH1, PCP4, SPACA5,
VEGFC, CD24, PRSS16, TJP3, TMC4, ELMO1, ATP4B, LTBP2, ZFP36L2, CYBRD1, SLC4A5, PDE1A, ATP5MC1P3, STXBP5L, CWH43, PTPRA, ANGPTL1, EPHA3, CDH1, SULF1, DOC2GP, SLCO2A1, ECRG4, KDM1B, RNF38,
SPARCL1, NKX2-1, ZBTB7C, PDE8B, MBTPS1, KSR1, FOLR1, SALL1, KCTD10, EIF3L, RAB25, JADE1, FBXO34, SMOC2, IP6K3, TMT1A, POGZ, TXNDC11, AC009237.11, NR3C2, GPR107, SEMA3D, CDR2, ARHGEF17, MCF2L,
CDS1, KIF12, POU2AF3, PAK1, AHCYL2, LGI3, FHIP1B, OCA2, KDM4B, SCN4B, RBBP8NL, CDH16, POLI, TMPRSS13, FYCO1, TPPP, INPP5J, RING1, EDN3, SNX4, SLC44A1, PGAP3, WWOX, RBL2, DPY19L2,
PHF2, HOPX, CBX7, CACNA1I, UBTFL5, ZNF214, CREB3L2, AKAP1, ZMIZ1, GLG1, PRPF6, ODAD4, ABCA2, ACOX2, NBR1, TMEM171, PIK3CB, OGDHL, ORMDL3, CALCOCO1, CFAP36, ELMO3, CMAHP, CLIC3, ALDH5A1
